# FGF13-AS1 (FGF13 antisense RNA 1)

Organism: Homo sapiens
Source: LncTarD

Negatively regulated targets (1):
- MYC (MYC proto-oncogene, bHLH transcription factor): Breast cancer, cell stemness(-);glycolysis(-); PMID 30771425

Targets, other relation (1):
- IGF2BPs: Breast cancer, interact with protein, prognosis;cell proliferation(-);cell migration(-);cell invasion(-); PMID 30771425
